ZNF615 (zinc finger protein 615)
Homo sapiens, ChIP-Atlas target genes

Method: ChIP-seq peaks within 1 kb of the transcription start site, averaged over public experiments; at most 1,000 genes are listed

Genes ranked by mean peak score (1000):
NPAS4, IQSEC3, XKR7, MTRNR2L2, HTR5A, L1CAM, CELSR3, GLRA1, RAB37, MTRNR2L8, CPLX2, BARHL1, H4C12, ABCC6, CHGB, EPHA10, LHFPL5, RANBP3, MAPK8IP2, HPCA, STX16, GDAP1L1, PEX3, ADAT2, MED23,
IRF9, CDK5RAP1, GCFC2, IPO4, ANKRD36, KANSL3, WDR74, SNAP25, SLC39A3, DDX1, POLR2J3, NTSR2, ANKRD36C, SPOP, GTF3C3, STAT3, SNRPB, SCFD1, DCAF10, SCGN, CCNC, CCDC92B, PRMT5, DTD2, DCP1A,
TMEM242, KDM3A, RPS7, PTPRS, UNC80, LEMD3, NUF2, STMN3, PMS2, AIMP2, NOL7, PIK3R3, VTA1, NMBR, SRRM3, USPL1, INTS12, HMGB1, GSTCD, NEURL2, CTSA, H4C15, H4C14, STX18, H4C11,
AAR2, WDR36, TRIP4, MTIF2, CASC3, POFUT3, MRPL44, FAM227B, DTWD1, PLEKHM3, NME1-NME2, NME1, VRK2, HECTD1, KATNA1, SF3A3, RBM28, EIF2B3, MRPS18C, HELQ, SUPT7L, SLC4A1AP, CYB5R4, PSMD3, ZNF337,
MTF2, TEFM, VGF, GINS1, TBC1D19, SLC25A21, NPPB, CHRNB2, CPNE4, THOC3, EIF2D, MOB4, FRA10AC1, SVOP, SLC7A6OS, PRMT7, DDX46, DNAJC6, SST, LTV1, TMEM181, SLC44A1, HES3, COMMD2, FANCL,
SAR1B, POLR3E, COPS7B, ZSCAN12, ODC1, HDAC2, G2E3, ZNF23, METTL9, ABCA3, WDR11, MFF, RBM45, NUP54, RWDD1, PTPRN, ATR, MRPL3, CWC25, CTNNB1, PET117, KAT14, RABGGTA, ZFYVE27, ZC3H6,
KLHL20, CCNL1, PGBD5, GSTA4, NCOA3, HEMK2, SLC25A10, TMEM230, MRPS31, IKZF3, LRRC59, MRPL45, SF3B6, FAM228B, NDUFAF5, H2BC17, H2AC17, ESF1, CCDC88A, DHRS4, RTF2, CPPED1, RNASEH1, EIF3CL, EIF3C,
TM9SF1, EVI5, MRPL21, IGHMBP2, C2CD5, MITD1, HEATR5A, SNRPB2, TTC4, SECISBP2L, PKP4, AIP, DHRS4L2, ARL6IP1, SMIM26, RFC1, CDIP1, TRIM44, PIKFYVE, MMP24, TIGD1, FRG1, EIF4E2, DNAJC10, TPH2,
AP3S2, H4C2, CHRM4, NRL, EPM2A, RPL37, POLDIP3, NDUFS7, RBM12, LRP6, CPNE1, PSMF1, NPRL2, EBAG9, CYB561D2, HDAC4, GTF2H2C, DSTYK, HBQ1, SLC35A3, GTF2H2, DNAJC24, DCDC1, COMMD1, SAYSD1,
RPL5, PCNA, RPS6, DYNLT2, PHF3, HSPE1-MOB4, HSPE1, HSPD1, ERMARD, DHDDS, OPA1, TUBGCP3, TMEM186, PMM2, FITM2, NSFL1C, TMEM106B, RAB5IF, UGGT1, PHF20, MBIP, LDAH, SCAND1, POLR2C, BMS1,
SNX17, RBBP5, NDUFS3, MRTFB, MARCHF7, KBTBD4, EIF2B4, ACTR3, RNF130, BRMS1L, NBPF1, MRPL39, USP37, PIGF, NUS1, CRIPT, CNOT9, PGRMC2, P4HA1, ZKSCAN8, TATDN3, R3HCC1, NSL1, AARS2, RALGAPA1,
WDR48, UBE2Q1, SCN11A, E2F6, DCAF11, WASHC2C, TINF2, NOL11, NOC3L, NUBP1, MARCHF4, AATF, ZFP1, VPS29, RAD9B, FAM133B, UQCC6, AKAP11, RPL31, NDUFAF1, H1-2, COG7, TMEM18, SSBP1, RANBP2,
PTPN4, UFL1, TMEM101, MRPS23, TTI2, RPS3A, NAT10, HBS1L, CRLS1, AURKAIP1, RPS15A, RAD50, MRPS35, TTLL4, ABT1, NET1, GTF2H2C_2, SMG1, RRP15, MIA2, LATS1, COQ9, CIAPIN1, STAM2, NDUFAB1,
SCAF11, ITPRID2, WDR35, CNTRL, C5, ALG1, KDM1A, GORASP2, AGK, KRR1, COPS7A, CERS6, VPS25, SRSF1, LSM5, LOC389831, COA1, MIS18BP1, TOMM22, WDR33, TRDMT1, STK4, SNRPD1, HS3ST2, GEMIN2,
VWC2L, MMAA, HINT3, ZSWIM7, WFDC3, TTC19, SLC12A5, KCNK12, EXOSC6, DNTTIP1, C10orf88, ZNF391, C14orf119, ACIN1, FAM177A1, ZNG1F, ZNG1E, ZNG1C, TVP23B, TRMT61B, SEC14L1, MRPL58, CHGA, ZSCAN30, STAT1,
MTERF1, MIPOL1, H1-4, CCDC59, PSMD6, NOB1, LCLAT1, FAN1, YAE1, RUSF1, MFAP3, MDP1, FAM114A2, ZNF425, ZNF398, SRFBP1, RPS20, PCTP, MSL2, EXOC2, EFCAB13, DNAJC11, NGDN, ITPR1, HIBCH,
SLBP, PYURF, PIGY, HERC3, DR1, CUL5, CCT4, CCDC43, SEC23A, MKLN1, METTL8, DCAF17, SRSF2, MFSD11, MAPK14, FUS, CFAP20, USP47, MRPL53, DPY19L4, ANKAR, TRIAP1, G6PC3, FGFBP3, CRB1,
CHEK1, C4B_2, C4B, ZNF292, TMEM268, THUMPD1, RUVBL1, RDH14, CDCA7, AGPS, TANK, STAG1, PDRG1, GMCL1, CENPA, PMVK, LRRC37A3, DRG2, TTI1, SMG8, RPRD1B, REXO5, NBN, ERI2, ATP5MC2,
SPAG16, NUDT15, HUS1, HNRNPA1L2, CYP20A1, ZBTB45, WTAP, TM2D1, SOD2, RPL27, PRKAR1A, PPP1CB, PNPT1, GMNN, ANKEF1, TRAPPC12, SLC35F5, PRR3, PRKRA, PJVK, PDE1C, PBLD, HNRNPH3, GNL1, CLK1,
ACYP2, TMA16, PGGT1B, CALM2, RIOK1, GNPDA2, TSLIG3B, CKLF-CMTM1, CKLF, CAGE1, ATP5F1E, POLE4, NSA2, GFM2, ZCCHC4, TAF1C, SMC6, RPL10A, GEN1, DDX19B, CISD1, AP3B1, ZNF451, CFL2, SLC35H1,
NHLRC1, ASCC1, ANAPC16, TRPC4AP, PRORP, PPP2R3C, ZC3H7A, MRPL27, MRPL16, EME1, SMARCD2, RTTN, MRM3, LAMP1, GLOD4, CMTR2, C17orf75, ZNF420, ZMPSTE24, RSPH3, MPHOSPH10, MED31, MCEE, C17orf100, TOX4,
RAB2B, NRSN1, NPDC1, NECAP2, LUC7L, DNAJB12, IFT38, TBC1D13, RPS10-NUDT3, RPS10, PPIL1, LAMTOR5, AKAP10, TMEM169, PECR, NDUFAF6, MANBAL, LRP2BP, ANKRD37, TCF12, CHCHD2, XRN2, TDP2, MRPL38, LDHA,
DHX40, ACOT13, TXNIP, HAAO, DNAJC19, DNAH14, ATIC, SCAND3, SLC39A10, IMMP1L, ELP4, ATP5MC3, TRAK2, STRADB, SLC25A13, NKIRAS1, FANCA, FAM162A, MIX23, FBXO22, SLX9, ERCC6L2, DCP1B, VWA8, VPS33A,
HSPA1B, CRNKL1, CRBN, CFAP61, RPP21, ROMO1, NFS1, NAE1, MRPL19, MRPL1, GXYLT1, GLCE, ZCCHC9, TEP1, PCNX4, KIF16B, GINS3, CDC27, UBE2E3, RPS15, HEXA, FOXN2, TM9SF4, PPM1D, NANP,
H4C5, GCA, CBX1, C16orf46, NABP1, YIPF5, SRP54, SLC25A51, KCTD16, ATXN2L, AJUBA, RSRC1, ITFG2, TMEM222, SNRNP200, SEC22B, PSMB5, PBK, NUP62, MRPL52, KBTBD7, IL4I1, FIGNL1, ATF5, TRA2B,
TAF1B, TACO1, SYS1, LMAN1, CLTC, PEX39, ALG10B, ZCCHC3, TEX10, NSUN5, LONP2, GTPBP10, DHRS2, CCDC83, ARHGAP5, ANGEL2, ABCC11, ZNF2, SRSF3, SOS1, SLC24A1, RBL1, PRDX1, PHF1, MTHFD2L,
INTS14, H3C3, TRAPPC6B, FYRD1, SERINC3, PREPL, PPIL3, NIF3L1, GDAP1, CAMKMT, YTHDC2, TTC32, RBBP9, GSTK1, DPP8, ATG16L1, ZNF219, ZKSCAN3, WDR43, TTPAL, TIMM23, THNSL1, NDUFAF4, NAGK, KLHL32,
CPQ, VPS16, UCHL5, SLC38A1, RO60, POGK, PCED1A, HPS5, GTF2H1, GOT2, FASTKD1, CHD1, ANAPC1, ZNF286A, VARS2, TNFRSF21, MAPK1IP1L, KIF22, HMGN3, FAAP20, DARS1, SLC25A36, PNN, PKIG, MEIS1,
DHX8, ANKRD36B, TUBE1, TRPC1, SNRPC, FAM229B, ZNF461, MKS1, MAD2L1BP, DNAJA1, DMAP1, CSDE1, CC2D1A, BRME1, APTX, APMAP, AGGF1, TBX3, MRPL40, HIRA, GOPC, ESCO1, DCUN1D5, SIRT4, PARP2,
NAA20, LOC110384692, EIF2S2, DLD, DLAT, C4A, ZNF621, TRIB1, TCAIM, SPRYD4, PALB2, NOL10, GOLGA5, GOLGA4, EIF3E, DCTN5, PCK2, DIMT1, ZNF248, TSN, OXA1L, ORC4, OGDHL, MED4, MBD5,
DNAJA2, CIMIP6, TMX3, TMEM14A, SECISBP2, PUM2, PAQR4, NOP9, IMPDH2, ICE2, FBXO30, EIF1AD, DHRS1, CCDC138, CCDC102B, BANF1, UQCC1, IFT70A, SUPT16H, SPG11, RBM7, MRPS15, HNF4G, FOXQ1, FILIP1L,
DYNLRB2, C11orf71, BLOC1S6, ATP5MF-PTCD1, ATP5MF, ZNF770, ZNF165, VAMP4, PLS1, NR1H2, MYH7B, MRPS33, GSS, GATAD2A, CDC73, CCDC66, APPBP2, XPO5, UNC50, UGP2, SRRT, RNF149, RIF1, POLH, PMS1,
ORMDL1, NEK9, MRTO4, MMADHC, F7, EMC1, EED, EAPP, COA5, C12orf57, TXNDC15, TOR1AIP1, GPN1, DDX18, CRKL, CCDC121, ZNF76, PTP4A2, NEMF, MTX2, HNRNPC, FBXO38, DNTTIP2, CITED2, ZNG1A,
THUMPD2, SULT6B1, STK25, NEU4, KIAA1586, ARB2A, CEBPZOS, TTC23L, TMEM68, TGS1, PPWD1, MXD1, CENPK, ZSCAN26, ZNF572, TAB2, SAAL1, RNPS1, NFAT5, MPHOSPH6, H4C8, EXD1, ERLEC1, DMTF1, DDX5,
CHP1, ASB3, TPRKB, STARD4, SH2B1, RPL22L1, NUCLEOLIN, KIF15, KIAA1143, INTS7, DTL, BNIP3L, TSPAN10, TRMT6, PPM1H, NPLOC4, NDUFS4, MCM8, H2BC8, H2AC8, ACSL3, ZNF501, TCFL5, SRP68, RMND1,
POLR1H, NGEF, COX16, COPS8, DCPH1, RRN3, PPP4R3B, PMPCB, GOSR1, WDR70, USP4, TXNDC9, TRAF6, SMIM13, RAG1, KLHL11, EIF5B, DNAJC9, DDX19A, ZNF205, TMEM208, SPTLC1, FBXL9P, IARS1, BAG2,
ATG7, ASCC3, XYLB, RABIF, DCAF12, CSTF1, AURKA, ABCF1, PPP1R11, GRM1, ZNF606, ZER1, OPRM1, MRPS28, MORN2, DHX57, CSE1L, AHI1, CDC50A, SNX13, METTL3, ARIH1, RNF146, NUP153, NHEJ1,
KLHL9, ERCC5, NME6, MRPL48, FAM53C, COA7, CDC25C, WDR27, PPP2CB, NSRP1, KRABD2, DUS2, DDX28, C6orf120, ARL4D, VMA12, THTPA, SLC33A1, POLDIP2, H3-3B, EFTUD2, DNAAF19, CAAP1, TAF2, PSMD14,
MEMO1, CHD8, CCDC150, AKAP19, ADPGK, ZNF184, PIGU, PIGL, KCTD5, ITGB3BP, H4C3, EFCAB7, ECSIT, ZNF180, TASOR, PSME3, MAGEF1, L2HGDH, FANCD2, DNAJC25-GNG10, DNAJC25, DMAC2L, DBI, C2orf76, ZBTB35,
TRIM37, TMEM14B, SF3B5, PSMA1, NFE2L2, METTL2A, GSTM4, CLCC1, AMZ2, VPS35L, TTC21B, TMEM209, RBM22, POLR1B, MIEN1, GOLIM4, ASXL1, WASHC2A, SRSF7, SRSF11, LRRC40, BIRC2, ZBTB9, TMX4, SGK1
